forebrain hypoplasia
Mus musculus (genes given as human orthologs), Harmonizome dataset MPO Gene-Phenotype Associations

underdevelopment or reduced size, usually due to a reduced number of cells, in the anterior of the three primary divisions of the developing chordate brain or the corresponding part of the adult brain (in vertebrates, includes especially the cerebral hemispheres, the thalamus, and the hypothalamus and especially in higher vertebrates is the main control center for sensory and associative information processing, visceral functions, and voluntary motor functions) (Mammalian Phenotype Ontology, MP_0000784)

Link: http://www.informatics.jax.org/searches/Phat.cgi?id=MP:0000784
Set type: phenotype
Association: gene-phenotype associations from phenotyping studies of knockout mice
Measurement: association by various assays depending on phenotype

Genes (21):
- ARID1A (AT-rich interaction domain 1A)
- ARNT (aryl hydrocarbon receptor nuclear translocator)
- AXIN1 (axin 1)
- CCNF (cyclin F)
- CTNNB1 (catenin beta 1)
- CYCS (cytochrome c, somatic)
- ERF (ETS2 repressor factor)
- HSD17B7 (hydroxysteroid 17-beta dehydrogenase 7)
- HSPA5 (heat shock protein family A (Hsp70) member 5)
- LHX2 (LIM homeobox 2)
- LIAS (lipoic acid synthetase)
- LRP6 (LDL receptor related protein 6)
- MBOAT7 (membrane bound acylglycerophosphatidylinositol O-acyltransferase MBOAT7)
- MTOR (mechanistic target of rapamycin kinase)
- NR2E1 (nuclear receptor subfamily 2 group E member 1)
- OTX2 (orthodenticle homeobox 2)
- PHGDH (phosphoglycerate dehydrogenase)
- PIGN (phosphatidylinositol glycan anchor biosynthesis class N)
- SETD2 (SET domain containing 2, histone lysine methyltransferase)
- TULP3 (TUB like protein 3)
- XPNPEP1 (X-prolyl aminopeptidase 1)
